Organism: Xenopus tropicalis
Source: Gene Ontology annotations
Aspect: molecular function
Evidence codes: IEA electronic annotation

Genes annotated directly (1):
- khk: enables, IEA

GO term: ketohexokinase activity
Catalysis of the reaction: ATP + D-fructose = ADP + D-fructose 1-phosphate.
Identifier: GO:0004454
Parent terms: is a phosphotransferase activity, alcohol group as acceptor; is a carbohydrate kinase activity
